Relations of Homo sapiens ZNF551 in curated interaction databases, through Pathway Commons

ZNF551 interacts with RNF4 (BioGRID) [PMID 29180619].